loss of viability in stationary phase (part 3 of 4)
Schizosaccharomyces pombe, PomBase single-locus phenotype annotations

A cell population phenotype in which a smaller than normal proportion of cells in the population remains viable after entering stationary phase.

Identifier: FYPO:0000245
Synonyms: decreased longevity; decreased viability in stationary phase; loss of cell population viability in stationary phase; reduced viability in stationary phase
Parent terms: is a abnormal phenotype; is a cell population viability
Child terms with annotated genes: loss of viability in stationary phase upon glucose starvation (39); loss of viability in stationary phase following entry from mitotic G2 phase (3); loss  of viability in stationary phase upon phosphate starvation (1); loss of viability in stationary phase upon sulfur starvation (1)

Genes whose perturbation gives this phenotype, continued:
- sco1: sco1delta (deletion, cell growth assay) PMID:34250083
- csk1 (cyclin-dependent kinase-activating kinase Csk1): csk1delta (deletion, cell growth assay) PMID:34250083
- met11: met11delta (deletion, cell growth assay) PMID:34250083
- SPOM_SPBC1E8.02: SPBC1E8.02delta (deletion, cell growth assay) PMID:34250083
- mmp2: mmp2delta (deletion, cell growth assay) PMID:34250083
- zfs1: zfs1delta (deletion, cell growth assay) PMID:34250083
- csc4 (protein Csc4): csc4delta (deletion, cell growth assay) PMID:34250083
- omh6: omh6delta (deletion, cell growth assay) PMID:34250083
- yfh7: yfh7delta (deletion, cell growth assay) PMID:34250083; yfh7delta (deletion, competitive growth assay) PMID:35820914
- wsc1: wsc1delta (deletion, cell growth assay) PMID:34250083
- zhf1: zhf1delta (deletion, cell growth assay) PMID:34250083
- snt2: snt2delta (deletion, cell growth assay) PMID:34250083
- dbl6: dbl6delta (deletion, cell growth assay) PMID:34250083
- SPOM_SPAC6F6.11C: SPAC6F6.11cdelta (deletion, cell growth assay) PMID:34250083
- uvi15: uvi15delta (deletion, cell growth assay) PMID:34250083; uvi15delta (deletion, cell growth assay) PMID:7898433
- SPOM_SPAP8A3.07C: aro3delta (deletion, cell growth assay) PMID:34250083
- int6: int6delta (deletion, cell growth assay) PMID:34250083; int6delta (deletion, cell growth assay) PMID:11071923
- rpm1: rpm1delta (deletion, cell growth assay) PMID:34250083
- cor1: cor1delta (deletion, cell growth assay) PMID:34250083
- trm734: trm734delta (deletion, cell growth assay) PMID:34250083
- pds5: pds5delta (deletion, cell growth assay) PMID:21300781
- atg12: atg12delta (deletion, cell growth assay) PMID:34250083
- tma23: tma23delta (deletion, cell growth assay) PMID:34250083
- ksp1: ksp1delta (deletion, cell growth assay) PMID:34250083
- SPOM_SPBP4H10.19C: cnx2delta (deletion, cell growth assay) PMID:34250083
- SPOM_SPBC16A3.02C (uncharacterized protein): SPBC16A3.02cdelta (deletion, competitive growth assay) PMID:35820914
- trm2: trm2delta (deletion, cell growth assay) PMID:34250083
- mtl2: mtl2delta (deletion, cell growth assay) PMID:34250083
- rpl2802: rpl2802delta (deletion, cell growth assay) PMID:34250083
- rpl39: rpl39delta (deletion, cell growth assay) PMID:34250083
- SPOM_SPAC23C11.06C: SPAC23C11.06cdelta (deletion, cell growth assay) PMID:34250083
- rei1: rei1delta (deletion, cell growth assay) PMID:34250083
- cwf14: cwf14delta (deletion, cell growth assay) PMID:34250083
- atg16 (protein Atg16): atg16delta (deletion, cell growth assay) PMID:34250083
- edc3: edc3delta (deletion, cell growth assay) PMID:34250083
- dlp1: dlp1delta (deletion, cell growth assay) PMID:24911838
- rmt1: rmt1delta (deletion, cell growth assay) PMID:34250083; rmt1delta (deletion, competitive growth assay) PMID:35820914
- med13 (mediator complex subunit Med13): med13delta (deletion, cell growth assay) PMID:34250083
- SPOM_SPBC530.11C: SPBC530.11cdelta (deletion, cell growth assay) PMID:34250083; SPBC530.11cdelta (deletion, competitive growth assay) PMID:35820914
- spt6: spt6delta (deletion, cell growth assay) PMID:34250083
- rpl44: rpl44delta (deletion, competitive growth assay) PMID:35820914
- atf31: atf31delta (deletion, cell growth assay) PMID:34250083
- SPOM_SPBC18E5.08: SPBC18E5.08delta (deletion, cell growth assay) PMID:34250083
- tef103: tef103delta (deletion, cell growth assay) PMID:34250083
- ctr6: ctr6delta (deletion, cell growth assay) PMID:34250083
- mok13: mok13delta (deletion, competitive growth assay) PMID:35820914
- pmt3: pmt3delta (deletion, cell growth assay) PMID:34250083
- hip3: hip3delta (deletion, cell growth assay) PMID:34250083
- atp17: atp17delta (deletion, cell growth assay) PMID:34250083
- phx1: phx1delta (deletion, cell growth assay) PMID:34250083; phx1delta (deletion, cell growth assay) PMID:34984977; phx1delta (deletion, cell growth assay) PMID:25102102; 1 more
- gsa1: gsa1delta (deletion, cell growth assay) PMID:34250083
- meu29: meu29delta (deletion, cell growth assay) PMID:34250083
- gpd1: gpd1delta (deletion, cell growth assay) PMID:34250083; gpd1delta (deletion, cell growth assay) PMID:34984977
- wis2: wis2delta (deletion, cell growth assay) PMID:34250083
- spn1: spn1delta (deletion, cell growth assay) PMID:34250083
- toc1: toc1delta (deletion, cell growth assay) PMID:34250083
- syp1: syp1delta (deletion, cell growth assay) PMID:34250083
- SPOM_SPAC30D11.14C: SPAC30D11.14cdelta (deletion, cell growth assay) PMID:34250083
- pli1: pli1delta (deletion, cell growth assay) PMID:34250083; pli1delta (deletion, competitive growth assay) PMID:35820914
- rps801: rps801delta (deletion, cell growth assay) PMID:34250083
- srs2: srs2delta (deletion, cell growth assay) PMID:34250083
- ctu1: ctu1delta (deletion, cell growth assay) PMID:34250083
- sty1: sty1delta (deletion, cell growth assay) PMID:31601154; sty1delta (deletion, cell growth assay) PMID:36174923; sty1delta (deletion, cell growth assay) PMID:23832353; 8 more
- sbh1: sbh1delta (deletion, cell growth assay) PMID:34250083
- cox16: cox16delta (deletion, cell growth assay) PMID:34250083
- tup12: tup12delta (deletion, cell growth assay) PMID:34250083
- hus5: hus5delta (deletion, cell growth assay) PMID:34250083
- upf1: upf1delta (deletion, cell growth assay) PMID:34250083
- SPOM_SPAC3H1.06C: SPAC3H1.06cdelta (deletion, cell growth assay) PMID:34250083
- mca1: mca1delta (deletion, cell growth assay) PMID:34250083
- rga8: rga8delta (deletion, cell growth assay) PMID:34250083
- SPOM_SPBC56F2.05C: SPBC56F2.05cdelta (deletion, cell growth assay) PMID:34250083
- atf1: atf1delta (deletion, cell growth assay) PMID:8557039; atf1delta (deletion, cell growth assay) PMID:34250083; atf1delta (deletion, cell growth assay) PMID:20075862
- rct1: rct1delta (deletion, cell growth assay) PMID:34250083
- SPOM_SPAC630.04C: SPAC630.04cdelta (deletion, cell growth assay) PMID:34250083
- pro2: pro2delta (deletion, cell growth assay) PMID:34250083
- sif3: sif3delta (deletion, cell growth assay) PMID:34250083
- pmp31: pmp31delta (deletion, cell growth assay) PMID:34250083
- isp7: isp7delta (deletion, cell growth assay) PMID:34250083
- sgf29: sgf29delta (deletion, cell growth assay) PMID:34250083
- pos5: pos5delta (deletion, cell growth assay) PMID:34250083
- rcd1: rcd1delta (deletion, cell growth assay) PMID:34250083
- rps2302: rps2302delta (deletion, cell growth assay) PMID:34250083
- did2: did2delta (deletion, cell growth assay) PMID:34250083
- puf1 (RNA-binding protein): puf1delta (deletion, cell growth assay) PMID:34250083
- SPOM_SPCC794.15: SPCC794.15delta (deletion, cell growth assay) PMID:34250083
- ppa2: ppa2delta (deletion, cell growth assay) PMID:34250083; ppa2delta (deletion, cell growth assay) PMID:31833215
- sst6: sst6delta (deletion, cell growth assay) PMID:34250083
- tel1: tel1delta (deletion, Flow cytometry data) PMID:19197239
- mrf1: mrf1delta (deletion, cell growth assay) PMID:34250083
- ubx2: ubx2delta (deletion, cell growth assay) PMID:34250083
- fau1: fau1delta (deletion, cell growth assay) PMID:34250083
- fbh1: fbh1delta (deletion, cell growth assay) PMID:34250083
- rga7: rga7delta (deletion, cell growth assay) PMID:34250083; rga7delta (deletion, competitive growth assay) PMID:35820914
- nab3: nab3delta (deletion, cell growth assay) PMID:34250083; nab3delta (deletion, competitive growth assay) PMID:35820914
- sdg1: sdg1delta (deletion, cell growth assay) PMID:34250083
- dnt1: dnt1delta (deletion, cell growth assay) PMID:34250083
- hrq1: hrq1delta (deletion, cell growth assay) PMID:34250083
- oga1: oga1delta (deletion, cell growth assay) PMID:34250083; oga1delta (deletion, cell growth assay) PMID:34984977
- rps2801: rps2801delta (deletion, cell growth assay) PMID:34250083
- tif512: tif512delta (deletion, cell growth assay) PMID:34250083
- sec71: sec71delta (deletion, cell growth assay) PMID:34250083
- fil1 (zf-GATA type transcription factor): fil1delta (deletion, cell growth assay) PMID:34250083
- grx2: grx2delta (deletion, competitive growth assay) PMID:35820914
- php5: php5delta (deletion, cell growth assay) PMID:34250083; php5delta (deletion, cell growth assay) PMID:34984977
- bub3: bub3delta (deletion, cell growth assay) PMID:34250083
- ent3: ent3delta (deletion, cell growth assay) PMID:34250083
- SPOM_SPBC800.11: SPBC800.11delta (deletion, competitive growth assay) PMID:35820914
- SPOM_SPBP4H10.12 (protein with a role in ER insertion of tail-anchored membrane proteins): SPBP4H10.12delta (deletion, cell growth assay) PMID:34250083; SPBP4H10.12delta (deletion, competitive growth assay) PMID:35820914
- atg4: atg4delta (deletion, cell growth assay) PMID:34250083
- leo1: leo1delta (deletion, cell growth assay) PMID:34250083
- rpl1101 (60S ribosomal protein uL5): rpl1101delta (deletion, cell growth assay) PMID:34250083
- arp5: arp5delta (deletion, cell growth assay) PMID:34250083; arp5delta (deletion, competitive growth assay) PMID:35820914
- rhp41: rhp41delta (deletion, cell growth assay) PMID:34250083
- SPOM_SPACUNK4.15: SPACUNK4.15delta (deletion, cell growth assay) PMID:34250083
- cch1: cch1delta (deletion, competitive growth assay) PMID:35820914
- rpl29: rpl29delta (deletion, cell growth assay) PMID:34250083
- emr1 (ermes regulator Emr1): emr1delta (deletion, cell growth assay) PMID:34250083
- dak1: dak1delta (deletion, cell growth assay) PMID:34250083
- rpt6: rpt6delta (deletion, cell growth assay) PMID:34250083; rpt6delta (deletion, competitive growth assay) PMID:35820914
- atg2: atg2delta (deletion, cell growth assay) PMID:34250083
- SPOM_SPBC776.06C (Arf3/6 docking factor): SPBC776.06cdelta (deletion, cell growth assay) PMID:34250083
- SPOM_SPAC1805.16C: SPAC1805.16cdelta (deletion, cell growth assay) PMID:34250083
- cmp7: cmp7delta (deletion, cell growth assay) PMID:34250083
- tsr401: tsr401delta (deletion, cell growth assay) PMID:34250083
- rpl2702: rpl2702delta (deletion, cell growth assay) PMID:34250083
- moe1: moe1delta (deletion, cell growth assay) PMID:34250083
- SPOM_SPBPB7E8.02: SPBPB7E8.02delta (deletion, cell growth assay) PMID:34250083
- SPOM_SPCC70.10: SPCC70.10delta (deletion, cell growth assay) PMID:34250083
- ani1: ani1delta (deletion, cell growth assay) PMID:34250083
- csn5: csn5delta (deletion, cell growth assay) PMID:34250083
- SPOM_SPBC4.02C: SPBC4.02cdelta (deletion, cell growth assay) PMID:34250083
- lem2: lem2delta (deletion, cell growth assay) PMID:34250083
- SPOM_SPCC18.02: SPCC18.02delta (deletion, competitive growth assay) PMID:35820914
- cdr2: cdr2delta (deletion, cell growth assay) PMID:34250083
- myo52: myo52delta (deletion, cell growth assay) PMID:34250083
- pom152: pom152delta (deletion, cell growth assay) PMID:34250083
- ubp15: ubp15delta (deletion, cell growth assay) PMID:34250083
- usp102: usp102delta (deletion, cell growth assay) PMID:34250083
- cgs1: cgs1delta (deletion, cell growth assay) PMID:18808426; cgs1delta (deletion, cell growth assay) PMID:9372444; cgs1delta (deletion, cell growth assay) PMID:10805744; 2 more
- fis1: fis1delta (deletion, cell growth assay) PMID:34250083
- dad5: dad5delta (deletion, cell growth assay) PMID:34250083
- mns1: mns1delta (deletion, cell growth assay) PMID:34250083
- SPOM_SPCC737.04: SPCC737.04delta (deletion, competitive growth assay) PMID:35820914
- pku70 (Ku domain protein Pku70): pku70delta (deletion, cell growth assay) PMID:34250083
- rec12: rec12delta (deletion, competitive growth assay) PMID:35820914
- rpl15: rpl15delta (deletion, cell growth assay) PMID:34250083
- ahk1: ahk1delta (deletion, cell growth assay) PMID:34250083; ahk1delta (deletion, competitive growth assay) PMID:35820914
- vps35: vps35delta (deletion, cell growth assay) PMID:34250083; vps35delta (deletion, competitive growth assay) PMID:35820914
- rps1701: rps1701delta (deletion, cell growth assay) PMID:34250083
- ade2: ade2delta (deletion, cell growth assay) PMID:34250083
- fpb26: fbp26delta (deletion, cell growth assay) PMID:34250083
- wdr83: wdr83delta (deletion, cell growth assay) PMID:34250083
- pfl8: pfl8delta (deletion, cell growth assay) PMID:34250083; pfl8delta (deletion, cell growth assay) PMID:34984977
- med18: med18delta (deletion, cell growth assay) PMID:34250083
- qcr9: qcr9delta (deletion, competitive growth assay) PMID:35820914
- rpl3801: rpl3801delta (deletion, cell growth assay) PMID:34250083
- vht1: vht1delta (deletion, cell growth assay) PMID:34250083
- ppt1: ppt1delta (deletion, cell growth assay) PMID:24911838
- pph3: pph3delta (deletion, cell growth assay) PMID:34250083
- aps3: aps3delta (deletion, cell growth assay) PMID:34250083
- pfd1: pfd1delta (deletion, cell growth assay) PMID:24463365
- rga4: rga4delta (deletion, cell growth assay) PMID:34250083
- rad57: rad57delta (deletion, cell growth assay) PMID:34250083
- cul3: cul3delta (deletion, cell growth assay) PMID:34250083
- ftp105: hid1delta (deletion, cell growth assay) PMID:34250083
- coq3: coq3delta (deletion, cell growth assay) PMID:18808426; coq3delta (deletion, cell growth assay) PMID:24911838
- saw1: saw1delta (deletion, cell growth assay) PMID:34250083
- rhp23: rhp23delta (deletion, cell growth assay) PMID:34250083
- his3: his3delta (deletion, cell growth assay) PMID:34250083
- gid1 (GID complex subunit, Ran GTPase binding protein Gid1): gid1delta (deletion, cell growth assay) PMID:34250083
- SPOM_SPAC26H5.07C: SPAC26H5.07cdelta (deletion, cell growth assay) PMID:34250083
- SPOM_SPCC297.05: SPCC297.05delta (deletion, competitive growth assay) PMID:35820914
- ath1: ath1delta (deletion, cell growth assay) PMID:34250083
- nmd5: nmd5delta (deletion, cell growth assay) PMID:34250083
- cbp7: cbp7delta (deletion, competitive growth assay) PMID:35820914
- swd22: swd22delta (deletion, cell growth assay) PMID:34250083
- pgl1: pgl1delta (deletion, cell growth assay) PMID:34250083
- SPOM_SPAC23G3.05C: rax1delta (deletion, competitive growth assay) PMID:35820914
- dri1: dri1delta (deletion, cell growth assay) PMID:34250083
- msy1: msy1delta (deletion, competitive growth assay) PMID:35820914
- sgf73: sgf73delta (deletion, cell growth assay) PMID:34250083; sgf73delta (deletion, competitive growth assay) PMID:35820914
- sst2 (AMSH-like ubiquitin-specific protease): sst2delta (deletion, cell growth assay) PMID:34250083
- hit1: hit1delta (deletion, cell growth assay) PMID:34250083
- vps16: vps16delta (deletion, cell growth assay) PMID:34250083
- amk2: amk2delta (deletion, cell growth assay) PMID:34250083
- imt3: imt3delta (deletion, cell growth assay) PMID:34250083
- hrp3: hrp3delta (deletion, cell growth assay) PMID:34250083
- but2: but2delta (deletion, cell growth assay) PMID:34250083; but2delta (deletion, competitive growth assay) PMID:35820914
- tom7: tom7delta (deletion, cell growth assay) PMID:34250083
- hap2: hap2delta (deletion, cell growth assay) PMID:34250083
- upf2 (nonsense-mediated decay protein Upf2): upf2delta (deletion, cell growth assay) PMID:34250083
- moc3: moc3delta (deletion, cell growth assay) PMID:34250083
- atg13: atg13delta (deletion, cell growth assay) PMID:34250083
- rpl2402: rpl2402delta (deletion, cell growth assay) PMID:34250083
- tor1: tor1delta (deletion, cell growth assay) PMID:34250083; tor1delta (deletion, cell growth assay) PMID:34984977; tor1delta (deletion, cell growth assay) PMID:23551936; 1 more
- pcc1: pcc1delta (deletion, cell growth assay) PMID:34250083
- SPOM_SPCC1259.08: SPCC1259.08delta (deletion, cell growth assay) PMID:34250083
- rex3: rex3delta (deletion, competitive growth assay) PMID:35820914
- mlo1: mlo1delta (deletion, cell growth assay) PMID:34250083
- svf1: svf1delta (deletion, cell growth assay) PMID:34250083
- fma2: fma2delta (deletion, cell growth assay) PMID:34250083
- coq9: coq9delta (deletion, cell growth assay) PMID:24911838
- SPOM_SPAC2F3.18C: SPAC2F3.18cdelta (deletion, competitive growth assay) PMID:35820914
- hri2: hri2delta (deletion, cell growth assay) PMID:34250083
- zip2: zip2delta (deletion, competitive growth assay) PMID:35820914
- dnm1: dnm1delta (deletion, cell growth assay) PMID:34250083
- cox24: cox24delta (deletion, competitive growth assay) PMID:35820914
- hsp9: hsp9delta (deletion, cell growth assay) PMID:22182414
- hmo1: hmo1delta (deletion, cell growth assay) PMID:34250083
- emp46: emp43delta (deletion, cell growth assay) PMID:34250083
- ppk29: ppk29delta (deletion, cell growth assay) PMID:34250083
- cho2: cho2delta (deletion, cell growth assay) PMID:34250083
- set2 (histone lysine H3-K36 methyltransferase Set2): set2delta (deletion, cell growth assay) PMID:34250083
- rep2: rep2delta (deletion, cell growth assay) PMID:34250083
- coq7: coq7delta (deletion, cell growth assay) PMID:34250083; coq7delta (deletion, cell growth assay) PMID:18808426; coq7delta (deletion, cell growth assay) PMID:24911838
- dsc2: dsc2delta (deletion, cell growth assay) PMID:34250083
- SPOM_SPBC216.03: SPBC216.03delta (deletion, cell growth assay) PMID:34250083
- spo9 (ER farnesyl pyrophosphate synthetase Erg20): spo9delta (deletion, cell growth assay) PMID:34250083
- etr1: etr1delta (deletion, cell growth assay) PMID:34250083
- prf1: prf1delta (deletion, competitive growth assay) PMID:35820914
- cpn1: cpn1delta (deletion, cell growth assay) PMID:34250083
- mag2: mag2delta (deletion, cell growth assay) PMID:34250083
- irc6: irc6delta (deletion, cell growth assay) PMID:34250083
- tts1: tts1delta (deletion, cell growth assay) PMID:34250083
- mic26: mic26delta (deletion, cell growth assay) PMID:34250083
- fet4 (iron/zinc ion transporter): fet4delta (deletion, cell growth assay) PMID:34250083
- izh2: izh2delta (deletion, cell growth assay) PMID:34250083
- par1: par1delta (deletion, cell growth assay) PMID:34250083; par1delta (deletion, cell growth assay) PMID:34984977
- mag1: mag1delta (deletion, cell growth assay) PMID:34250083
- arf6: arf6delta (deletion, cell growth assay) PMID:34250083
- pha2: pha2delta (deletion, cell growth assay) PMID:34250083
- alg8: alg8delta (deletion, cell growth assay) PMID:34250083
- fhn1: fhn1delta (deletion, cell growth assay) PMID:34250083
- are2: are2delta (deletion, cell growth assay) PMID:34250083
- rpl3702: rpl3702delta (deletion, cell growth assay) PMID:34250083
- raf1: raf1delta (deletion, cell growth assay) PMID:34250083
- trm12: trm12delta (deletion, competitive growth assay) PMID:35820914
- SPOM_SPBC887.08: SPBC887.08delta (deletion, cell growth assay) PMID:34250083
- moa1: moa1delta (deletion, competitive growth assay) PMID:35820914
- ppk15: ppk15delta (deletion, cell growth assay) PMID:34250083
- rga2: rga2delta (deletion, competitive growth assay) PMID:35820914
- gyp51: gyp51delta (deletion, cell growth assay) PMID:34250083
- ace2: ace2delta (deletion, cell growth assay) PMID:34250083
- dcd1: dcd1delta (deletion, cell growth assay) PMID:34250083
- fra1: fra1delta (deletion, cell growth assay) PMID:34250083
- pnu1: pnu1delta (deletion, cell growth assay) PMID:34250083
- mug165 (protein mug165): mug165delta (deletion, cell growth assay) PMID:34250083
- SPOM_SPCC613.01: SPCC613.01delta (deletion, cell growth assay) PMID:34250083
- are1: are1delta (deletion, cell growth assay) PMID:34250083
- vps29: vps29delta (deletion, cell growth assay) PMID:34250083
- bit61: bit61delta (deletion, cell growth assay) PMID:34250083
- nht1: nht1delta (deletion, cell growth assay) PMID:34250083
- psk1 (serine/threonine protein kinase S6K family Psk1): psk1delta (deletion, cell growth assay) PMID:34250083
- SPOM_SPCC613.03: ssp120delta (deletion, cell growth assay) PMID:34250083
- rgp1: rgp1delta (deletion, cell growth assay) PMID:34250083
- oct1: oct1delta (deletion, cell growth assay) PMID:34250083
- SPOM_SPCC594.04C: SPCC594.04cdelta (deletion, cell growth assay) PMID:34250083
- sin1: sin1delta (deletion, cell growth assay) PMID:34250083
- php3: php3delta (deletion, cell growth assay) PMID:34250083; php3delta (deletion, cell growth assay) PMID:34984977; php3delta (deletion, competitive growth assay) PMID:35820914
- SPOM_SPAC1B3.01C: SPAC1B3.01cdelta (deletion, cell growth assay) PMID:34250083
- SPOM_SPCC1494.08C (uncharacterized protein): SPCC1494.08cdelta (deletion, cell growth assay) PMID:34984977
- tpr1: tpr1delta (deletion, cell growth assay) PMID:34250083
- cox13: cox13delta (deletion, cell growth assay) PMID:34250083
- skb5: skb5delta (deletion, cell growth assay) PMID:34250083
- saf1: saf1delta (deletion, cell growth assay) PMID:34250083
- pof15: pof15delta (deletion, cell growth assay) PMID:34250083
- rho5: rho5delta (deletion, cell growth assay) PMID:34250083
- atp1: atp1delta (deletion, cell growth assay) PMID:34250083
- rps802: rps802delta (deletion, cell growth assay) PMID:34250083
- arp1: arp1delta (deletion, cell growth assay) PMID:34250083
- oac1 (anion transporter): oac1delta (deletion, cell growth assay) PMID:34250083
- dph3: dph3delta (deletion, cell growth assay) PMID:34250083
- hta1: hta1delta (deletion, cell growth assay) PMID:34250083
- spo4: spo4delta (deletion, cell growth assay) PMID:34250083
- qtr1: qtr1delta (deletion, cell growth assay) PMID:34250083
- tif308: tif308delta (deletion, cell growth assay) PMID:34250083
- SPOM_SPCC417.09C: sdr1delta (deletion, cell growth assay) PMID:34250083; sdr1delta (deletion, cell growth assay) PMID:39105351
- rpb9: rpb9-1-74 (partial_amino_acid_deletion, Not assayed or wild type, cell growth assay) PMID:35618649; rpb9delta (deletion, cell growth assay) PMID:34250083; rpb9delta (deletion, cell growth assay) PMID:35618649
- cph2: cph2delta (deletion, cell growth assay) PMID:34250083
- pmc1: pmc1delta (deletion, cell growth assay) PMID:34250083
- ell1: ell1delta (deletion, cell growth assay) PMID:34250083
- rpl1801: rpl1801delta (deletion, cell growth assay) PMID:34250083
- dbp7: dbp7delta (deletion, cell growth assay) PMID:34250083
- klp9: klp9delta (deletion, cell growth assay) PMID:34250083
- cps1: cps1delta (deletion, cell growth assay) PMID:34250083
- mrpl50: mrpl50delta (deletion, cell growth assay) PMID:34250083
- vps41: vps41delta (deletion, cell growth assay) PMID:34250083
- lnp1: lnp1delta (deletion, competitive growth assay) PMID:35820914
- arp8: arp8delta (deletion, cell growth assay) PMID:34250083
- ssa2: ssa2delta (deletion, cell growth assay) PMID:34250083
- grn1: grn1delta (deletion, cell growth assay) PMID:34250083
- gap1: gap1delta (deletion, cell growth assay) PMID:34250083
- pck1: pck1delta (deletion, cell growth assay) PMID:34250083
- nca2: nca2delta (deletion, cell growth assay) PMID:34250083
- ker1: ker1delta (deletion, cell growth assay) PMID:34250083
- SPOM_SPBC16H5.08C: SPBC16H5.08cdelta (deletion, cell growth assay) PMID:34250083
- SPOM_SPBC18E5.14C (uncharacterized protein): SPBC18E5.14cdelta (deletion, cell growth assay) PMID:34250083
- aly2: aly2delta (deletion, cell growth assay) PMID:34250083
- maf1: maf1-7E (amino_acid_mutation, Not assayed or wild type, cell growth assay) PMID:31833215; maf1-S63E (amino_acid_mutation, Not assayed or wild type, cell growth assay) PMID:31833215; maf1-3E (amino_acid_mutation, Not assayed or wild type, cell growth assay) PMID:31833215; 2 more
- rpl3802: rpl3802delta (deletion, cell growth assay) PMID:34250083
- mug72: mug72delta (deletion, cell growth assay) PMID:34250083
- SPOM_SPAC694.04C: myg1delta (deletion, cell growth assay) PMID:34250083
- omh5: omh5delta (deletion, cell growth assay) PMID:34250083
- brc1: brc1delta (deletion, cell growth assay) PMID:34250083
- sle1: sle1delta (deletion, cell growth assay) PMID:34250083
- cbf11 (DNA-binding transcription factor, CBF1/Su(H)/LAG-1 family Cbf11): cbf11delta (deletion, cell growth assay) PMID:34250083
- tdh1: tdh1delta (deletion, cell growth assay) PMID:34250083
- cki1: cki1delta (deletion, cell growth assay) PMID:34250083
- bqt1: bqt1delta (deletion, cell growth assay) PMID:34250083
- bst1: bst1delta (deletion, cell growth assay) PMID:34250083
- pfl4: pfl4delta (deletion, competitive growth assay) PMID:35820914
- cyr1: cyr1delta (deletion, cell growth assay) PMID:15189983
- ubc15 (ubiquitin-conjugating enzyme Ubc15): ubc15delta (deletion, cell growth assay) PMID:34250083
- sxa1: sxa1delta (deletion, cell growth assay) PMID:34250083
- mtl3 (protein Mtl3): mtl3delta (deletion, cell growth assay) PMID:34250083
- tom70: tom70delta (deletion, cell growth assay) PMID:34250083
- byr2: byr2delta (deletion, competitive growth assay) PMID:35820914
- rrf1: rrf1delta (deletion, cell growth assay) PMID:34250083; rrf1delta (deletion, cell growth assay) PMID:34984977
- ndi1 (NADH dehydrogenase): ndi1delta (deletion, cell growth assay) PMID:34250083
- apl6 (AP-3 adaptor complex subunit Apl6): apl6delta (deletion, cell growth assay) PMID:34250083
- sre2: sre2delta (deletion, competitive growth assay) PMID:35820914
- meu43: meu43delta (deletion, cell growth assay) PMID:34250083
- spc19: spc19delta (deletion, cell growth assay) PMID:34250083
- rsm1: rsm1delta (deletion, cell growth assay) PMID:34250083
- spp27: spp27delta (deletion, cell growth assay) PMID:34250083
- mcl1: mcl1delta (deletion, cell growth assay) PMID:34250083
- sec72: sec72delta (deletion, cell growth assay) PMID:34250083
- rsv2: rsv2delta (deletion, cell growth assay) PMID:34250083
- atg2402: atg2402delta (deletion, cell growth assay) PMID:34250083
- ltc2: ltc2delta (deletion, cell growth assay) PMID:34250083
- dcn1: dcn1delta (deletion, cell growth assay) PMID:34250083
- SPOM_SPBC17A3.06: SPBC17A3.06delta (deletion, cell growth assay) PMID:34250083
- bdf1: bdf1delta (deletion, cell growth assay) PMID:34250083
- tif310: tif310delta (deletion, cell growth assay) PMID:34250083; tif310delta (deletion, cell growth assay) PMID:34984977
- ago1: ago1delta (deletion, cell growth assay) PMID:34250083; ago1delta (deletion, competitive growth assay) PMID:35820914
- ptp4: ptp4delta (deletion, cell growth assay) PMID:34250083
- cox4: cox4delta (deletion, cell growth assay) PMID:34250083; cox4delta (deletion, competitive growth assay) PMID:35820914
- est1: est1delta (deletion, cell growth assay) PMID:12676088
- gid5: gid5delta (deletion, cell growth assay) PMID:34250083
- bot1: bot1delta (deletion, cell growth assay) PMID:34250083; bot1delta (deletion, cell growth assay) PMID:34984977
- elp6: elp6delta (deletion, cell growth assay) PMID:34250083; elp6delta (deletion, cell growth assay) PMID:34984977
- tah18: tah18delta (deletion, cell growth assay) PMID:34250083
- efm6: efm6delta (deletion, cell growth assay) PMID:34250083
- kap111: kap111delta (deletion, cell growth assay) PMID:34250083
- vps68: vps68delta (deletion, competitive growth assay) PMID:35820914
- mam1: mam1delta (deletion, cell growth assay) PMID:23521895
- elp3 (elongator complex histone acetyltransferase subunit Elp3): elp3delta (deletion, cell growth assay) PMID:34250083
